# POLR2A MCF 10A hg19

Organism: Homo sapiens
Source: Enrichr library ENCODE TF ChIP-seq 2015
Set type: target genes near binding peaks of a transcription factor in ChIP experiments
Resource: http://genome.ucsc.edu/ENCODE/downloads.html

Genes (3155):
AACS AADAT AAGAB AAR2 AARSD1 AASS ABAT ABCA7 ABCA8 ABCC2 ABCC4 ABCC5 ABCD2 ABHD10 ABHD11 ABHD12 ABHD14B ABHD17A ABHD2 ABHD3 ABI2 ABI3BP ABRAXAS2 ABT1 ABTB2
ABTB3 ACACA ACAD11 ACADSB ACAP2 ACBD3 ACBD4 ACER3 ACKR3 ACKR4 ACO1 ACOT2 ACOT7 ACP6 ACSF3 ACSL1 ACSL4 ACSM3 ACTBL2 ACTR8 ACY1 ADAM12 ADAM15 ADAMTS1 ADAMTS17
ADAMTS5 ADAMTSL5 ADAR ADAT2 ADD3 ADGRF1 ADH4 ADH5 ADM2 ADO ADPGK ADPRM ADRM1 AFDN AFG2B AFMID AFTPH AGAP11 AGFG2 AGO1 AGPAT3 AGR2 AHCYL2 AHNAK2 AIFM2
AIMP2 AIRIM AK1 AKAP13 AKAP17A AKAP7 AKAP9 AKR1B1 AKR1B15 AKT3 ALDH18A1 ALDH1B1 ALDH1L1 ALDH3A1 ALDH4A1 ALDOC ALG12 ALG3 ALKBH1 ALKBH3 ALS2 AMACR AMBRA1 AMFR AMZ2
ANAPC11 ANAPC13 ANAPC4 ANG ANK3 ANKFY1 ANKLE1 ANKRD12 ANKRD29 ANKRD36 ANKRD39 ANKRD50 ANKRD65 ANKS6 ANP32E ANPEP ANXA4 ANXA6 AP1B1 AP1M2 AP2M1 AP3B1 AP3B2 AP3D1 AP3M2
AP5Z1 APC APEX2 APMAP APOBEC3B APOBEC3C APOO APOOL ARAP2 ARC AREL1 ARF3 ARF5 ARFGAP1 ARFGEF1 ARFGEF3 ARFIP1 ARG1 ARHGAP10 ARHGAP11A ARHGAP21 ARHGAP24 ARHGAP27 ARHGAP42 ARHGAP5
ARHGEF11 ARHGEF18 ARHGEF2 ARHGEF26-AS1 ARHGEF37 ARID5A ARIH1 ARL2 ARL2-SNX15 ARL3 ARL4D ARL5A ARL8A ARMC6 ARMC7 ARMC9 ARMH3 ARNT ARPIN ARPIN-AP3S2 ARRB1 ARRDC4 ASAP2 ASB1 ASB6
ASCC3 ASPM ASPSCR1 ASXL2 ATF6B ATG10 ATG101 ATG16L1 ATG2B ATG4D ATN1 ATOSB ATP10D ATP11B ATP11C ATP1B3 ATP5F1D ATP5IF1 ATP5MC1 ATP5MC3 ATP5PO ATP6V0A1 ATP6V0A2 ATP6V1F ATRX
AXIN1 AZIN2 B3GNT2 B3GNT4 BABAM1 BABAM2 BACH2 BAG3 BAG4 BAIAP2 BAK1 BAMBI BAP1 BASP1 BAX BAZ1B BBC3 BBOX1 BBS1 BBS12 BBS2 BBX BCAR1 BCAR3 BCAT2
BCCIP BCHE BCKDHB BCL2L13 BCL3 BCL7A BCL7C BCLAF1 BCO2 BDKRB1 BDKRB2 BDNF-AS BICDL3P BIVM-ERCC5 BLCAP BLNK BLOC1S5 BLOC1S5-TXNDC5 BLOC1S6 BLTP3A BMPR1B BNIP3 BNIP3L BOK-AS1 BOLA1
BORCS5 BORCS6 BPNT1 BRAF BRAP BRD3 BRD3OS BRD8 BRD9 BRF2 BRIX1 BRMS1 BRPF1 BSDC1 BTBD10 BTBD18 BTBD6 BTN2A1 BTN3A1 BTRC BUB1B BUD23 C10orf67 C11orf52 C12orf57
C12orf60 C12orf75 C14orf93 C15orf62 C17orf58 C18orf32 C1D C1GALT1 C1orf210 C1orf35 C1QBP C1S C22orf15 C22orf23 C2CD2 C2orf76 C3 C3AR1 C3orf18 C3orf38 C3orf80 C4orf51 C5orf46 C6orf52 C8orf44
C8orf44-SGK3 C8orf48 C8orf76 C9orf78 C9orf85 CA5B CACUL1 CADM3 CALHM5 CALM1 CALU CAMK1 CAMTA2 CAND1 CAP2 CAPN7 CAPS CAPZA1 CARD6 CARINH CARS1 CASP3 CASP7 CASP9 CASTOR1
CASTOR3P CASZ1 CAT CATIP CATSPER2P1 CATSPERE CATSPERG CAVIN1 CBLC CBLL1 CBR1 CBX1 CBX7 CBX8 CBY1 CCAR1 CCDC117 CCDC120 CCDC121 CCDC137 CCDC138 CCDC144BP CCDC149 CCDC150 CCDC159
CCDC180 CCDC34 CCDC62 CCDC69 CCDC7 CCDC71 CCDC80 CCDC93 CCDC9B CCN1 CCNA1 CCNJL CCNK CCNQ CCNT2 CCS CCT6B CCT7 CD101 CD109 CD274 CD300LD-AS1 CD40 CDC14B CDC23
CDC25A CDC25C CDC26 CDC37 CDC42BPG CDC42SE1 CDC6 CDH1 CDH24 CDHR2 CDHR4 CDIP1 CDK11A CDK2 CDK20 CDK5RAP1 CDK9 CDKAL1 CDKL3 CDKL5 CDKN1A CDKN3 CDNF CDPF1 CDR2L
CDS2 CEBPZ CECR7 CEMIP CENPL CENPW CEP112 CEP131 CEP170 CEP192 CEP20 CEP290 CEP41 CEP43 CEP44 CEP70 CEP85 CEP97 CERS6 CERT1 CES4A CFAP119 CFAP141 CFAP20 CFAP20DC
CFAP263 CFAP300 CFAP36 CFAP47 CFAP68 CFAP69 CFAP96 CGAS CGREF1 CHAC2 CHCHD1 CHCHD10 CHD4 CHD9 CHDH CHERP CHLSN CHMP6 CHPF2 CHRNA5 CHST11 CHST2 CHTF18 CHTOP CIAO1
CIMAP1C CINP CIT CITED4 CKLF CKLF-CMTM1 CLASP2 CLCN4 CLCN7 CLEC16A CLIC2 CLIP2 CLK2 CLN3 CLN6 CLNS1A CLTB CLUHP3 CMC1 CMC4 CMPK2 CMSS1 CNEP1R1 CNKSR1 CNN3
CNNM3 CNNM4 CNOT10 CNOT4 CNOT7 CNPY4 CNRIP1 CNTROB COA4 COASY COG1 COG3 COG5 COIL COL12A1 COL4A1 COL4A5 COL5A3 COL6A2 COMMD1 COMMD2 COMMD3 COMMD3-BMI1 COMMD4 COMMD6
COMMD8 COPA COPG2 COPS2 COPS3 COPS6 COPS7B COPS9 COQ10B COQ2 COQ5 COTL1 COX10 COX5A COX6A1 COX7A2 COXFA4 CPAP CPD CPOX CPS1 CPSF1 CPSF4 CPT1C CPVL
CRB3 CRBN CRELD1 CRIPT CRISPLD2 CRLF3 CRTC1 CRTC3 CRYZ CSNK1E CSNK1G1 CSNK2A1 CSRNP3 CSRP2 CSTF2 CSTPP1 CTAGE7P CTH CTNNBL1 CTSF CTU2 CUEDC2 CUL2 CUL3 CUTA
CWC15 CWC22 CWC25 CWF19L1 CWF19L2 CXADR CXCR1 CXCR4 CXorf38 CXorf58 CYB561D1 CYB5B CYB5R1 CYB5R3 CYBRD1 CYCSP52 CYLC2 CYP2U1 CYP3A5 CYP4B1 CYP4F11 CYP4F3 CYP4X1 CYP51A1 CYSRT1
CYTH4 CZIB DAAM2 DAB2 DAD1 DAPK1 DAPK2 DAPP1 DARS2 DBF4B DBI DCAF13 DCAF15 DCAF16 DCAF5 DCAF6 DCBLD2 DCLRE1C DCP1A DCP2 DDA1 DDHD1 DDIAS DDX24 DDX27
DDX31 DDX39A DDX42 DDX49 DDX50 DDX55 DDX59 DEFB1 DELE1 DEMA1 DENND10P1 DENND11 DENND2C DENND4B DENND5A DEPDC1B DEPDC7 DERL2 DGAT1 DGCR2 DGCR6 DHCR24 DHDDS DHODH DHRS1
DHRS11 DHRS4-AS1 DHRS7B DHX37 DHX38 DIDO1 DIPK1A DIS3L2 DISC1 DIXDC1 DKK1 DLEU1 DLG5 DLGAP5 DLL4 DLX1 DMAP1 DMWD DNAAF3 DNAH12 DNAH6 DNAH7 DNAI3 DNAJA1 DNAJA3
DNAJB1 DNAJB14 DNAJB4 DNAJB5 DNAJB7 DNAJC1 DNAJC17 DNAJC18 DNAJC27 DNAJC27-AS1 DNAJC8 DNAL1 DNAL4 DNASE1L1 DNASE2 DNMBP DNTTIP2 DOK1 DOLK DPH2 DPH7 DPP7 DPP9 DPY19L4 DPY30
DQX1 DRAM1 DRC12 DRC3 DRG2 DSTYK DTHD1 DTNBP1 DUOX1 DUS1L DUSP18 DUSP2 DVL3 DYNC1LI1 DYNC2H1 DYNC2I1 DYNC2I2 DYNLRB2 E2F1 E2F4 EAF1 EAPP ECD ECI1 EDEM2
EDN2 EEF1AKMT2 EEF1G EEPD1 EFCAB11 EFCAB12 EFHB EFHC1 EFHD2 EFL1 EFNA4 EFNB1 EGLN1 EGR4 EHD3 EHF EHHADH EID1 EID2 EID2B EIF2AK4 EIF2B2 EIF2B3 EIF2B4 EIF3F
EIF3H EIF3I EIF3K EIF4E EIF4E2 EIF5A2 EIPR1 ELAC2 ELF3 ELL ELL3 ELMO2 ELMO3 ELOA ELOC ELOVL5 ELP1 ELP2 EMC1 EML4 EMP2 ENDOD1 ENO4 ENPP3 ENTPD6
ENTREP3 EOGT EOMES EP400 EPB41L2 EPCAM EPHA2 EPHA4 EPHB2 EPHB3 EPHX1 EPPK1 ERAL1 ERBB2 ERBIN ERCC6 ERCC6L2 ERCC6L2-AS1 ERH ERI1 ERMARD ERO1B ERP29 ERP44 ESF1
ESPN ESR2 ESS2 ESYT3 ETF1 ETHE1 ETV5 EVA1C EVPL EVPLL EXO5 EXOC7 EXT2 EXTL3 EYA1 EYA3 FA2H FAAP100 FADS3 FAHD2A FAM110B FAM117A FAM124A FAM131A FAM13B
FAM149B1 FAM167A FAM171A1 FAM171B FAM185A FAM193B FAM216A FAM218A FAM219A FAM220A FAM222B FAM229B FAM234B FAM241B FAM32A FAM47E-STBD1 FAM66C FAM76B FAM86C1P FAM86C2P FAM86EP FAM86HP FAM89A FAM91A1 FANCE
FANCI FAP FARP1 FARP2 FARSA FASTK FASTKD1 FASTKD5 FAT4 FBF1 FBH1 FBL FBLN1 FBXL14 FBXL20 FBXL5 FBXL6 FBXO10 FBXO21 FBXO3 FBXO41 FBXO43 FBXO44 FBXO48 FBXW11
FBXW2 FBXW7 FBXW9 FCAR FCF1 FCHO2 FCHSD1 FECH FEM1B FERRY3 FGD1 FGF9 FGFR2 FGFR3 FGFR4 FHAD1 FHL3 FIBIN FIBP FICD FIGN FIZ1 FKBP15 FKBP1A FKBP1A-SDCBP2
FKBP1B FKBP7 FKBP8 FKBP9P1 FKTN FLAD1 FLCN FLJ40852 FLT3LG FLYWCH1 FMNL2 FMO5 FMO6P FMR1 FN1 FNBP1 FNBP1L FNDC3A FOCAD FOXJ2 FOXN3 FPR1 FRAS1 FREY1 FRG1
FRG1BP FRK FRMD5 FRMD6 FRMD6-AS1 FRMD8 FRRS1 FRS3 FSBP FTO FUNDC1 FURIN FUT2BP FUT3 FUT8 FYN FZD3 G2E3 G3BP2 GABARAP GABARAPL2 GABRE GADD45G GAK GALNT10
GALNT11 GALNT4 GALNT7 GANAB GAPDHS GATC GATD1 GBA1LP GCC1 GCDH GCHFR GCLM GCNT2 GDF15 GEM GEMIN2 GEMIN7 GEN1 GET1 GET4 GFOD1 GFOD2 GFOD3P GFPT2 GFUS
GGA2 GGCT GGCX GGH GHRL GID4 GIMAP2 GINS1 GINS2 GIT2 GJB2 GJB5 GLB1L2 GLCCI1 GLI3 GLI4 GLIPR2 GLMP GLRX3 GLYR1 GMEB2 GMIP GMPPA GNAI2 GNAS-AS1
GNG10 GNL3L GNPDA1 GNPTG GNS GOLGA1 GOLGA2 GOLT1A GOLT1B GON4L GPAA1 GPALPP1 GPATCH2 GPATCH8 GPC2 GPD1 GPHRB GPKOW GPR107 GPR160 GPR180 GPR20 GPR39 GPRASP3 GPRIN1
GPS1 GPSM2 GPX8 GRB10 GREB1 GRHL1 GRHPR GRINA GRIPAP1 GRPEL1 GRWD1 GSEC GSK3A GSN GSR GSTCD GSTM4 GTF2F2 GTF2H1 GTF2H2C GTF2H2C_2 GTF2H5 GTF2I GTF2IRD1 GTF3C5
GTPBP4 GUCD1 GUSB GUSBP1 GXYLT1 H2AC11 H2AC13 H2AC15 H2AC20 H2AZ2 H2BC10 H2BC12 H2BC17 H2BC18 H2BC6 H2BC8 H2BC9 H3C12 H3C13 H4C8 HABP4 HACD1 HACD3 HACL2 HAGH
HAP1 HAS3 HAUS2 HAUS5 HAUS8 HAVCR1 HAX1 HBS1L HCAR2 HDAC5 HDGFL3 HDHD5-AS1 HDIP1 HEATR1 HEATR6 HECTD2 HECTD3 HELQ HELZ2 HEMGN HES2 HES6 HES7 HEXA HHEX
HIGD2B HILPDA HIP1 HIP1R HLTF HM13 HMGB1 HMGN2 HMOX1 HNMT HNRNPA0 HNRNPA1L2 HNRNPA3 HNRNPD HNRNPM HOXA9 HOXB4 HOXC4 HOXC5 HOXC6 HOXC9 HPDL HPRT1 HPS6 HR
HRCT1 HRH1 HSCB HSD17B10 HSD17B11 HSD17B7P2 HSD3B7 HSDL1 HSDL2 HSF2 HSF2BP HSP90AA1 HSPA1L HSPA2 HSPA8 HSPH1 HTRA1 HTT HYCC1 IBTK ICE1 ICMT IDH1 IDH2 IDH3B
IDH3G IDI2 IDUA IFI27L2 IFI30 IFI44 IFI44L IFI6 IFIT1 IFITM1 IFNLR1 IFRD1 IFT22 IFT56 IFT80 IFTAP IGF2BP3 IGFBP3 IGFBP7 IGSF9B IKBIP IKBKB IL11RA IL12A IL13RA1
IL17RC IL1R2 IL22RA1 IL26 IL4I1 ILKAP IMPDH1 INCENP ING1 ING4 INIP INO80B INO80B-WBP1 INPP4A INPP5E INPP5K INPPL1 INSIG1 INSL4 INSYN2B INTS12 INTS3 INTS5 INTS6 INTS7
IPO11 IPO9 IPPK IQCH IRAK1 IRAK4 IRF1 IRF3 IRF5 ISCA1 ISG15 ISG20 ISM1 ISOC1 ISOC2 ITCH ITFG2 ITGA1 ITGA10 ITGB1BP2 ITGB2 ITIH4 ITPA ITPK1 ITPR1
ITPRID2 IWS1 JADE3 JCHAIN JMJD1C JMJD4 JOSD1 JRKL KANK1 KAT14 KAT2A KAT7 KATNB1 KATNIP KBTBD3 KBTBD7 KBTBD8 KCNE1 KCNG1 KCNJ2 KCNJ2-AS1 KCNK15 KCNK5 KCNN4 KCNS3
KCTD10 KCTD14 KCTD8 KDELR2 KDELR3 KDF1 KDM2A KDM4D KDR KIAA0319L KIAA1586 KIF13B KIF15 KIF16B KIF1C KIF20B KIF21B KIF2A KIF3A KIF6 KITLG KLC3 KLC4 KLF12 KLF13
KLF15 KLF16 KLHL11 KLHL17 KLHL2 KLHL20 KLHL36 KLHL4 KLK8 KMO KMT2A KNL1 KPNA5 KPNB1 KPTN KRABD5 KRT10-AS1 KRTAP19-3 KXD1 L3MBTL3 LAMA3 LAMTOR5 LARP1B LARS2 LAS1L
LASP1 LBH LCOR LDAF1 LEKR1 LEO1 LETM1 LETM2 LGALS3BP LGALSL LGMN LHPP LIAT1 LIG4 LIMK2 LIMS1 LIN7C LINC00052 LINC00114 LINC00115 LINC00240 LINC00265 LINC00272 LINC00323 LINC00473
LINC00518 LINC00547 LINC00548 LINC01433 LINC02870 LIPA LIPG LIPH LIPT1 LIPT2 LMAN2L LMNB2 LMNTD2 LMTK2 LNPK LOC100128682 LOC100130581 LOC100130855 LOC100130992 LOC100131193 LOC100131234 LOC100131347 LOC100131655 LOC100132707 LOC100133091
LOC100134368 LOC100134713 LOC100190939 LOC100216001 LOC100272228 LOC100286844 LOC100287765 LOC100288069 LOC100288428 LOC100288842 LOC100289511 LOC100289561 LOC100499466 LOC100499484 LOC100505549 LOC100505681 LOC100505687 LOC100505702 LOC100505715 LOC100505738 LOC100506122 LOC100506314 LOC100506540 LOC100506804 LOC100506874
LOC100506895 LOC100506930 LOC100506963 LOC100507299 LOC100507462 LOC100507501 LOC100507564 LOC100507577 LOC100616668 LOC100630918 LOC100630923 LOC151475 LOC152217 LOC201651 LOC202781 LOC253039 LOC283089 LOC283335 LOC283922 LOC284276 LOC284648 LOC285629 LOC339290 LOC389247 LOC401397
LOC401431 LOC401980 LOC440434 LOC442421 LOC550643 LOC595101 LOC643339 LOC643733 LOC645166 LOC645212 LOC646851 LOC646999 LOC647323 LOC654342 LOC728084 LOC728558 LOC728613 LOC728752 LOC729013 LOC729234 LOC729852 LOC730091 LOC730101 LOC731275 LOC81691
LOC91450 LOX LOXL1 LRAT LRATD1 LRCH1 LRCH4 LRGUK LRIG2 LRP10 LRPPRC LRR1 LRRC37A3 LRRC42 LRRC49 LRRC56 LRRC57 LRRC58 LRRC61 LRRC8D LRRC8E LRRCC1 LRRFIP2 LRRIQ1 LRRK1
LSG1 LSM10 LSM14A LSM4 LSMEM1 LSMEM2 LTB4R2 LTN1 LXN LYRM2 MACROD1 MACROD2 MAD2L1BP MAF MAFG-AS1 MAGEF1 MAGOH MAL2 MAML2 MAN1A1 MAN2B1 MAN2B2 MANEAL MAP1S MAP2
MAP2K5 MAP3K4 MAP3K5 MAP3K6 MAP3K7 MAPK7 MAPKAPK5 MAPKBP1 MAPRE3 MARCHF2 MARCHF3 MARCHF5 MARCKSL1 MARK3 MARS2 MAST2 MAST4 MAU2 MB21D2 MBD2 MBOAT1 MCAT MCCC1 MCCC2 MCM10
MCM2 MCM5 MCRS1 MCU MCUR1 MDH2 MDM4 MDP1 MECR MED12 MED15 MED18 MED21 MED22 MED27 MED28 MED31 MED6 MED7 MED8 MEF2B MEFV MEGF8 MEI1 MELTF
MERTK MESD METTL13 METTL14 METTL15 METTL18 METTL21A METTL2A METTL2B METTL6 MFHAS1 MFN1 MFSD1 MFSD11 MGC16142 MGC27382 MGC45800 MGRN1 MGST3 MIB2 MICALL1 MICOS10 MICOS10-NBL1 MICU1 MICU2
MID2 MIEF1 MIER3 MINDY1 MIOS MIPOL1 MIR135B MIR137 MIR1538 MIR16-2 MIR1915HG MIR20A MIR218-1 MIR221 MIR22HG MIR23A MIR26B MIR302C MIR302D MIR3184 MIR3190 MIR3191 MIR3615 MIR3917 MIR3928
MIR3939 MIR3978 MIR425 MIR4424 MIR4453 MIR4469 MIR4473 MIR4497 MIR449C MIR4519 MIR4521 MIR4633 MIR4645 MIR4663 MIR4707 MIR4728 MIR4730 MIR4741 MIR4749 MIR490 MIR570 MIR612 MIR636 MIR643 MIR718
MIRLET7A1 MIRLET7A2 MIRLET7D MITF MKNK2 MLF1 MLLT3 MLX MLYCD MMAB MMACHC MMP17 MMP19 MMP3 MMS22L MNS1 MNT MNX1-AS1 MOB1B MOB3A MOB3C MON2 MORN2 MPHOSPH8 MPP1
MPST MPZL1 MRE11 MRFAP1L1 MRGBP MRPL11 MRPL16 MRPL28 MRPL32 MRPL33 MRPL35 MRPL36 MRPL37 MRPL38 MRPL46 MRPL47 MRPL51 MRPL52 MRPL9 MRPS11 MRPS12 MRPS18A MRPS27 MRPS34 MRPS6
MRTO4 MSANTD3 MSH2 MSL3B MSRB1 MST1R MSX1 MT1F MT1L MTARC2 MTCP1 MTERF1 MTF1 MTFR1L MTIF3 MTMR10 MTMR6 MTMR9 MTNAP1 MTOR MTX1 MUL1 MVB12A MX1 MXD3
MXI1 MXRA7 MYBL2 MYCL MYH1 MYH4 MYL9 MYLIP MYLK-AS1 MYO6 MZT1 MZT2B N4BP1 N4BP2L2 N4BP3 NAA16 NAA25 NAA35 NAA38 NAALADL2 NACC1 NACC2 NAGA NAGK NALCN
NAPA NARF NARS1 NAT14 NAT9 NAXD NBR2 NCAPD3 NCAPH2 NCBP2 NCBP3 NCEH1 NCK2 NCOA5 NCOR1 NDOR1 NDRG1 NDUFA1 NDUFAB1 NDUFAF4 NDUFB5 NDUFB8 NDUFV1 NDUFV3 NECAB3
NEDD1 NEIL2 NEK2 NEK4 NEK9 NELFA NELFB NEMP2 NENF NETO2 NEU3 NEURL2 NEURL4 NFATC2IP NFE2 NFE2L3 NFIL3 NFYC NHERF1 NHLRC2 NICOL1 NIF3L1 NIN NIPA1 NIPAL4
NIPBL NIPSNAP3B NISCH NKAPD1 NKIRAS2 NLRP1 NLRP3 NMNAT3 NMRAL2P NMT1 NMU NOB1 NOC4L NOD1 NOL11 NOL4L NOL6 NOL9 NOMO1 NOMO2 NOMO3 NOP10 NOP56 NOP9 NOPCHAP1
NOTCH2NLA NOX5 NPAS2 NPDC1 NPHP1 NPM3 NR1D1 NR4A3 NR6A1 NRARP NRBP1 NRDE2 NRGN NRN1L NRP2 NRTN NSMCE1 NSMF NSUN5 NT5DC1 NT5M NTAQ1 NTN3 NTPCR NUAK2
NUDCD3 NUDT16 NUDT17 NUDT5 NUDT8 NUFIP1 NUFIP2 NUMB NUP153 NUP160 NUP214 NUP43 NUP62CL NUP85 NUP88 NUP93 NUSAP1 NXPE3 NXT1 OAS1 OAS2 OAS3 OCIAD2 OCRL OGFOD3
OGFRL1 OGG1 OIP5 OLA1 OR4X2 OR5F1 OR5H15 ORAI2 ORAI3 ORC2 ORC3 ORMDL2 ORMDL3 OSBPL5 OSBPL7 OSCP1 OSGIN1 OST4 OTUD3 OTUD5 OTUD7B OXNAD1 OXSR1 P2RY1 P4HA2
P4HTM PA2G4 PABIR2 PABPC1L PACC1 PADI2 PAEP PAF1 PAFAH2 PAIP2B PAK1IP1 PAK4 PAM PAN3 PAPOLA PAQR3 PAQR5 PARL PARP1 PARP10 PARP14 PARP6 PAXBP1 PAXX PBX3
PC PCCA PCDH19 PCDHA12 PCDHB10 PCDHB13 PCDHB2 PCED1A PCGF6 PCK1 PCK2 PCLAF PCM1 PCMT1 PCMTD2 PCNT PCNX2 PCOLCE2 PCP4L1 PCSK4 PCSK5 PCSK7 PCTP PCYOX1L PDAP1
PDCD11 PDCD1LG2 PDCD7 PDE7B PDGFD PDHA1 PDHB PDIA4 PDIA5 PDK1 PDK3 PDLIM1 PDSS2 PDXDC1 PDZD7 PEG10 PELI1 PEPD PET100 PEX1 PEX11A PEX13 PFDN1 PFDN5 PFKFB2
PFKFB3 PFKFB4 PFKL PGAP1 PGAP3 PGD PGGT1B PGPEP1 PGRMC1 PHB1 PHETA1 PHF2 PHF21A PHKB PHKG2 PHRF1 PIERCE1 PIGF PIGL PIGN PIGQ PIH1D1 PIH1D2 PILRB PIM3
PIN1 PINX1 PIP4K2A PIP4K2C PIP5K1A PITPNA PITPNM1 PKD2 PKIG PKN3 PLA2G12A PLA2R1 PLAC1 PLAC8 PLBD2 PLCXD1 PLD2 PLD5 PLEKHA2 PLEKHA5 PLEKHA8P1 PLEKHF1 PLEKHF2 PLEKHG4 PLEKHM1P1
PLIN3 PLIN5 PLK1 PLLP PLOD1 PLPBP PLSCR4 PLXDC2 PLXNA3 PLXNB2 PMCH PMEL PML PMM2 PMS1 PMS2P3 PNKP PNPLA6 PNRC2 POC1A PODNL1 PODXL2 POFUT3 POGLUT1 POLA1
POLB POLD1 POLD3 POLD4 POLDIP3 POLL POLQ POLR1A POLR1E POLR1H POLR2D POLR2E POLR2F POLR2J POLR2J3 POLR2J4 POLR3GL POLR3H POLRMT POM121 POM121C POMT1 POMZP3 POP5 POP7
POR POT1 PPARD PPARG PPARGC1A PPHLN1 PPIC PPIH PPP1CA PPP1R13B PPP1R42 PPP1R8 PPP1R9A PPP2CB PPP2R3C PPP3CC PPP4R3A PPP6R2 PPWD1 PQBP1 PRCC PRDM10 PRDM8 PREB PRELID1
PREP PRICKLE3 PRIM2 PRKAA1 PRKAB1 PRKD1 PRKX PRMT2IP PRMT7 PRMT9 PRPF3 PRPSAP2 PRR14 PRR16 PRSS23 PRUNE2 PRXL2A PRXL2C PSAP PSMA2 PSMA6 PSMA7 PSMC3IP PSMD1 PSMD3
PSMD9 PSME3IP1 PSTPIP2 PTBP1 PTBP3 PTCD3 PTDSS2 PTGES PTGFR PTPDC1 PTPN4 PTPN6 PTPRK PTRH2 PWWP2B PWWP3B QARS QTRT2 R3HCC1 R3HDM4 RAB11A RAB11B RAB11FIP1 RAB12 RAB17
RAB19 RAB20 RAB27A RAB28 RAB40B RAB4B RAB4B-EGLN2 RAB8A RABAC1 RABGGTA RABL2A RABL6 RAC1 RAC2 RACGAP1 RAD18 RAD21L1 RAD51C RAD54B RADX RAET1G RAF1 RAI1 RALGPS1 RALY
RAMAC RANBP6 RAP2C RAPGEF3 RARS2 RASD1 RASL11B RASSF3 RASSF6 RASSF9 RAVER2 RBAK RBAK-RBAKDN RBBP8 RBBP9 RBCK1 RBIS RBL1 RBM12B-AS1 RBM15B RBM18 RBM19 RBM33 RBM39 RBM41
RBM45 RBM8A RBMS1 RCBTB1 RCL1 RDH13 RDM1 RECK REEP6 REL-DT RESF1 REST RETREG3 REXO2 REXO4 RFC1 RFC2 RFC3 RFC4 RFC5 RFFL RFWD3 RGS16 RGS17 RGS9BP
RHBDD2 RHBDF2 RHEBL1 RHOBTB3 RHOC RHOT2 RHPN1-AS1 RHPN2 RILPL2 RING1 RINT1 RIPK4 RITA1 RLBP1 RMC1 RMI2 RNASEH2A RNASET2 RND1 RNF10 RNF121 RNF122 RNF123 RNF126 RNF166
RNF167 RNF180 RNF181 RNF185 RNF20 RNF207 RNF217-AS1 RNF223 RNF24 RNF25 RNF31 RNF41 RNF6 RNF8 RNMT RNPC3 RNU4ATAC ROCK1 ROCK1P1 RP9 RPAP1 RPE RPL23AP7 RPL7 RPL7A
RPP25L RPRD1A RPS17 RPS19BP1 RPS6KA1 RPS6KA4 RPUSD3 RPUSD4 RRAGC RRN3 RRP15 RRP1B RRP36 RRP7BP RSAD1 RSAD2 RSF1 RSRC2 RSU1 RTCA RTCB RTL8A RTL8B RTN1 RTN3
RUBCN RUNDC1 RUNX1 S100A14 S100P S1PR1 S1PR2 SAA1 SAA2 SAA2-SAA4 SAAL1 SAE1 SAFB SAMD9 SAMHD1 SAP18 SAP30L-AS1 SAPCD2 SAR1A SAR1B SASH1 SASS6 SAYSD1 SBSN SCAF8
SCAI SCAMP2 SCAND2P SCAP SCARB1 SCARNA17 SCD5 SCML2 SCNM1 SCPEP1 SCRN2 SCYL3 SDC2 SDE2 SDF2 SDHB SDR42E1 SDSL SEC11C SEC22A SEC23B SEC23IP SEC61G SEL1L SELENBP1
SELENOI SELENOO SELENOW SEMA3A SEMA4F SEMA6C SENP2 SENP3 SENP3-EIF4A1 SENP5 SENP7 SEPTIN1 SEPTIN2 SEPTIN7 SERAC1 SERGEF SERHL2 SERP1 SERPINA3 SERPINB2 SERPINE2 SERTAD1 SERTAD2 SESN2 SETD2
SETDB2 SF3A1 SF3B1 SF3B5 SFI1 SFTA1P SFXN3 SGF29 SGO1 SGTA SH2B1 SH2D2A SH3BGRL SH3BGRL2 SH3GL1 SH3GL3 SH3KBP1 SH3PXD2B SH3TC1 SHARPIN SHISA4 SHISA5 SHKBP1 SHMT1 SHPK
SHPRH SHROOM2 SHROOM3 SIAH2 SIN3B SIPA1L3 SIRT2 SIRT4 SIRT6 SIX1 SKIL SLAMF7 SLC10A3 SLC15A5 SLC16A4 SLC16A9 SLC22A5 SLC25A12 SLC25A17 SLC25A20 SLC25A27 SLC25A28 SLC25A30 SLC25A37 SLC25A46
SLC25A53 SLC25A6 SLC2A12 SLC30A6 SLC31A1 SLC33A1 SLC35A3 SLC35D2 SLC35E2B SLC35E4 SLC35F6 SLC35G1 SLC35G2 SLC36A1 SLC37A2 SLC38A10 SLC39A1 SLC39A9 SLC43A2 SLC44A3 SLC45A4 SLC48A1 SLC4A2 SLC52A2 SLC52A3
SLC5A1 SLC5A3 SLC60A2 SLC66A1LP SLC67A2 SLC68A1 SLC6A11 SLC6A14 SLC6A6 SLC7A6OS SLC9A1 SLC9A6 SLC9A7 SLC9C1 SLCO4A1 SLFN12L SLIRP SLIRP-OT1 SLIT2 SLITRK6 SLK SMAD4 SMAD6 SMARCA1 SMARCA4
SMARCC2 SMARCD1 SMARCD2 SMARCD3 SMDT1 SMG8 SMIM11 SMIM26 SMIM29 SMIM7 SMNDC1 SMOX SMPDL3B SMUG1 SMURF1 SMYD2 SMYD3 SMYD4 SNAI1 SNAP29 SNAPC2 SNAPC3 SNN SNORA11B SNORA41
SNORA53 SNORA5A SNORA6 SNORA70F SNORA71C SNORD102 SNORD110 SNORD114-29 SNORD116-27 SNORD18A SNORD18C SNORD1A SNORD33 SNORD35A SNORD4A SNORD52 SNORD86 SNORD88C SNRPA SNRPA1 SNRPG SNTB1 SNTB2 SNU13 SNURF
SNX11 SNX18 SNX19 SNX29 SNX3 SNX4 SNX6 SNX7 SOCS1 SOCS3 SOCS5 SOD1 SORT1 SOS2 SOX15 SOX2 SOX9 SP8 SPA17 SPACA9 SPAG16 SPARC SPATA12 SPATA13 SPATA20
SPATA25 SPATA2L SPATA7 SPC25 SPCS2 SPESP1 SPG21 SPIN2B SPIN3 SPIN4 SPINK13 SPINT1 SPMIP4 SPMIP8 SPOUT1 SPPL3 SPRING1 SPRR1B SPRTN SPRYD3 SPRYD4 SPSB1 SPTSSB SQOR SRA1
SRD5A3 SRGAP3 SRPX2 SRSF10 SRSF9 SRXN1 SS18L2 SSR2 SSX2IP ST13 ST3GAL3 ST6GAL1 ST6GALNAC6 ST7L ST8SIA4 STAG3L3 STAP2 STARD13 STARD8 STAT1 STAT3 STAT5B STC1 STEAP3 STEAP4
STEEP1 STIL STIM2 STK10 STK26 STK36 STK38 STMP1 STOML1 STRAP STRBP STRIP2 STRN3 STT3A STX12 STX18 STX19 STX5 STXBP1 STXBP2 SUCLG1 SUCO SUDS3 SUFU SUGP2
SULT1B1 SULT1E1 SUMO1 SUMO2 SUOX SUPT7L SUSD6 SVBP SWAP70 SYCE2 SYDE1 SYNGR2 SYNJ1 SYNJ2 SYNM SYS1-DBNDD2 SYT1 SYTL2 SYTL4 TAB1 TACO1 TADA3 TAF1 TAF11 TAF5L
TAF6L TAFAZZIN TAKR TALDO1 TANC1 TANGO2 TAOK2 TAPBPL TAPT1 TARBP2 TARS1 TARS2 TAS2R16 TASOR2 TATDN3 TBC1D13 TBC1D14 TBC1D22B TBC1D31 TBC1D7 TBC1D9B TBCCD1 TBCD TBCE TBCEL
TBL1X TCAIM TCEAL8 TCEANC TCIM TCIRG1 TCP1 TCTA TCTN2 TDP2 TDRKH TDRP TECR TEKT4P2 TENT5C TEP1 TERF2 TESK2 TET1 TEX2 TEX22 TEX261 TEX30 TFAP2E TFCP2L1
TFDP1 TGFB1 TGFB1I1 TGM1 TGM2 THADA THAP11 THAP12 THAP5 THAP9 THBS1 THOC2 THOC5 THOC7 THSD1P1 THYN1 TICAM1 TIGD1 TIGD3 TIGD7 TIMM17A TIMM22 TIMM29 TIMM44 TIMMDC1
TIMP1 TIMP2 TIPIN TIRAP TLL2 TLR5 TM4SF19 TM4SF19-DYNLT2B TMA7 TMBIM1 TMCC3 TMEM106C TMEM107 TMEM120A TMEM120B TMEM128 TMEM132A TMEM135 TMEM138 TMEM143 TMEM14A TMEM14B TMEM158 TMEM160 TMEM161A
TMEM167A TMEM168 TMEM171 TMEM177 TMEM179B TMEM18 TMEM184B TMEM185A TMEM201 TMEM203 TMEM208 TMEM214 TMEM231 TMEM234 TMEM245 TMEM250 TMEM253 TMEM255B TMEM268 TMEM33 TMEM35B TMEM38A TMEM38B TMEM39A TMEM41A
TMEM41B TMEM54 TMEM63C TMEM65 TMEM67 TMEM70 TMEM71 TMEM80 TMEM86A TMEM87A TMEM8B TMEM9 TMEM94 TMEM97 TMEM9B TMTC3 TMX2 TMX2-CTNND1 TMX3 TNFAIP3 TNFAIP6 TNFSF13 TNFSF15 TNFSF9 TNIK
TNIP2 TNPO1 TOB2P1 TOMM6 TOMM70 TOP2A TOP2B TOR1A TOR1B TP53BP2 TP53RK TP53TG1 TPCN2 TPI1P2 TPP1 TPPP TPR TPT1 TPX2 TRABD TRABD2A TRAF1 TRAF4 TRAF6 TRAM1L1
TRAPPC13 TRAPPC14 TRAPPC2B TRAPPC2L TRAPPC3 TRAPPC4 TRAPPC5 TREX1 TRIAP1 TRIM11 TRIM14 TRIM21 TRIM29 TRIM32 TRIM37 TRIM44 TRIM45 TRIM62 TRIM68 TRIOBP TRIP13 TRIP4 TRIR TRMT1 TRMT10B
TRMT10C TRMT11 TRMT6 TRMT9B TRNAU1AP TRNP1 TRPC1 TRPC4AP TRPM7 TRPV6 TSC2 TSFM TSLIG3B TSPAN10 TSPAN12 TSPAN13 TSPAN14 TSPAN17 TSPAN9 TSPYL2 TSR3 TTC21B TTC22 TTC31 TTC38
TTC39B TTC39C TTF1 TTLL1 TTLL13 TUBB6 TUBD1 TUBG2 TUBGCP6 TUFT1 TUT1 TUT4 TVP23B TVP23C TVP23C-CDRT4 TXLNB TXN TXN2 TXNDC11 TYK2 TYW1B TYW2 TYW5 U2AF1 U2AF1L4
UBA3 UBA52 UBA6 UBA7 UBAC1 UBASH3B UBE2A UBE2D1 UBE2D4 UBE2E3 UBE2F UBE2F-SCLY UBE2G1 UBE2L6 UBE2T UBE3B UBE3D UBE4A UBL4A UBN2 UBOX5 UBQLN1 UBR3 UBR7 UBTF
UBXN1 UBXN6 UBXN7 UCK1 UEVLD UFSP2 UGGT1 UGT1A6 ULBP2 ULBP3 ULK1 ULK3 UNC5B UNC93B1 UNG UPF1 UPF2 UPF3B UQCR10 URB2 URGCP URM1 USF3 USP10 USP13
USP14 USP18 USP20 USP30 USP38 USP39 USP4 USP40 USP43 UST UTP14A UTP15 UTP18 VANGL1 VAPB VASN VASP VBP1 VCF2 VDR VGLL4 VIPAS39 VKORC1L1 VMP1 VOPP1
VPS37A VPS37C VPS39 VPS41 VPS4B VPS53 VPS54 VPS8 VRK3 VSIG1 VSIR VTN VTRNA1-1 VTRNA1-3 VWA8 WASF1 WASF3 WASHC2C WASHC2EP WDFY1 WDR11 WDR17 WDR18 WDR19 WDR20
WDR26 WDR31 WDR36 WDR44 WDR47 WDR55 WDR59 WDR7 WDR70 WDR73 WDR76 WDR77 WDR83 WDR83OS WDR87 WFS1 WIPI2 WNT10B WNT7B WRAP73 WWP2 WWTR1-AS1 XPO5 XPO7 XRCC2
XRCC3 XRCC4 XRRA1 XTBD1 XYLT2 YIF1A YIPF6 YJU2 YJU2B YKT6 YPEL1 YPEL2 ZBED2 ZBED5 ZBTB1 ZBTB10 ZBTB17 ZBTB26 ZBTB3 ZBTB34 ZBTB4 ZBTB42 ZBTB47 ZBTB6 ZBTB7A
ZC3H11D ZC3H18 ZC3H7B ZC3HAV1L ZC3HC1 ZCCHC10 ZCCHC17 ZCCHC4 ZCRB1 ZDHHC1 ZDHHC16 ZDHHC18 ZDHHC21 ZDHHC4 ZDHHC5 ZDHHC6 ZFAND4 ZFP14 ZFP2 ZFP37 ZFPL1 ZFYVE1 ZFYVE9 ZG16B ZKSCAN3
ZMIZ1 ZMYND10 ZMYND8 ZNF107 ZNF112 ZNF12 ZNF121 ZNF138 ZNF14 ZNF141 ZNF155 ZNF160 ZNF169 ZNF17 ZNF175 ZNF180 ZNF182 ZNF204P ZNF205 ZNF211 ZNF214 ZNF217 ZNF224 ZNF226 ZNF227
ZNF229 ZNF23 ZNF234 ZNF235 ZNF251 ZNF254 ZNF263 ZNF266 ZNF275 ZNF277 ZNF28 ZNF285 ZNF286A ZNF286B ZNF287 ZNF302 ZNF304 ZNF317 ZNF32 ZNF322 ZNF324 ZNF329 ZNF335 ZNF343 ZNF346
ZNF350 ZNF37BP ZNF384 ZNF394 ZNF396 ZNF397 ZNF408 ZNF417 ZNF426 ZNF433 ZNF436-AS1 ZNF438 ZNF44 ZNF440 ZNF441 ZNF45 ZNF451 ZNF461 ZNF484 ZNF487 ZNF493 ZNF514 ZNF519 ZNF527 ZNF528
ZNF530 ZNF547 ZNF551 ZNF552 ZNF554 ZNF559-ZNF177 ZNF563 ZNF566 ZNF568 ZNF576 ZNF579 ZNF583 ZNF585A ZNF585B ZNF586 ZNF594 ZNF595 ZNF600 ZNF611 ZNF614 ZNF619 ZNF620 ZNF621 ZNF629 ZNF664 ZNF664-FAM101A
ZNF675 ZNF680 ZNF684 ZNF691 ZNF700 ZNF703 ZNF71 ZNF718 ZNF721 ZNF726 ZNF737 ZNF740 ZNF746 ZNF749 ZNF750 ZNF75A ZNF768 ZNF772 ZNF773 ZNF776 ZNF780A ZNF785 ZNF799 ZNF8 ZNF813
ZNF816 ZNF816-ZNF321P ZNF829 ZNF830 ZNF836 ZNF841 ZNF843 ZNF845 ZNF85 ZNF850 ZNF875 ZNG1C ZNG1E ZNHIT3 ZNHIT6 ZNRF1 ZRANB3 ZSCAN12 ZSCAN16 ZSCAN20 ZSCAN21 ZSCAN23 ZSCAN32 ZSCAN9 ZW10
ZWINT ZXDC ZYG11B ZYX
